Pseudotumor cerebri
Homo sapiens, Enrichr library Rare Diseases GeneRIF Gene Lists

Set type: genes associated with a disease
Resource: https://www.ncbi.nlm.nih.gov/gene/about-generif

Genes (13):
AQP1 AQP4 CXCL10 F2 F5 HMGB1 IL1B MTHFR NPPB NPPC PROP1 PTGDS TNF
